PCSK9 messenger RNA (PCSK9 mRNA)
Therapeutic Target Database, successful target

Gene: PCSK9
Synonyms: Subtilisin/kexin-like protease PC9 (mRNA); Proprotein convertase subtilisin/kexin type 9 (mRNA); Proprotein convertase 9 (mRNA); PSEC0052 (mRNA); PC9 (mRNA); Neural apoptosis-regulated convertase 1 (mRNA); NARC1 (mRNA); NARC-1 (mRNA)
Class: mRNA target
EC number: EC 3.4.21.-
Function: Binds to low-density lipid receptor family members: low density lipoprotein receptor (LDLR), very low density lipoprotein receptor (VLDLR), apolipoprotein E receptor (LRP1/APOER) and apolipoprotein receptor 2 (LRP8/APOER2), and promotes their degradation in intracellular acidic compartments. Acts via a non-proteolytic mechanism to enhance the degradation of the hepatic LDLR through a clathrin LDLRAP1/ARH-mediated pathway. May prevent the recycling of LDLR from endosomes to the cell surface or direct it to lysosomes for degradation. Can induce ubiquitination of LDLR leading to its subsequent degradation. Inhibits intracellular degradation of APOB via the autophagosome/lysosome pathway in a LDLR-independent manner. Involved in the disposal of non-acetylated intermediates of BACE1 in the early secretory pathway. Inhibits epithelial Na(+) channel (ENaC)-mediated Na(+) absorption by reducing ENaC surface expression primarily by increasing its proteasomal degradation. Regulates neuronal apoptosis via modulation of LRP8/APOER2 levels and related anti-apoptotic signaling pathways. Crucial player in the regulation of plasma cholesterol homeostasis.

Drugs by highest clinical status
Approved: Inclisiran
Phase 2: MPSK3169A (modulator); AZD8233
Preclinical: BMS-PCSK9; ALN-PCS
